CDK13
Homo sapiens, Harmonizome dataset Kinase Library Serine Threonine Kinome Atlas

cyclin-dependent kinase 13. The protein encoded by this gene is a member of the cyclin-dependent serine/threonine protein kinase family. Members of this family are well known for their essential roles as master switches in cell cycle control. The exact function of this protein has not yet been determined, but it may play a role in mRNA processing and may be involved in regulation of hematopoiesis. Alternatively spliced transcript variants have been described.[provided by RefSeq, Dec 2009] (NCBI Entrez Gene Database, 8621)

Set type: kinase
Association: substrate-kinase associations from high-thorughput phosphoproteomics data
Measurement: protein phosphorylation by PSPA

Genes (100):
- FBRS (fibrosin)
- AFAP1 (actin filament associated protein 1)
- PERM1 (PPARGC1 and ESRR induced regulator, muscle 1)
- THRAP3 (thyroid hormone receptor associated protein 3)
- EP400 (E1A binding protein p400)
- SGPP1 (sphingosine-1-phosphate phosphatase 1)
- CASP7 (caspase 7)
- IRAK2 (interleukin 1 receptor associated kinase 2)
- TNK2 (tyrosine kinase non receptor 2)
- SYDE2 (synapse defective Rho GTPase homolog 2)
- WTIP (WT1 interacting protein)
- SLBP (stem-loop histone mRNA binding protein)
- CACNA1H (calcium voltage-gated channel subunit alpha1 H)
- KMT2B (lysine methyltransferase 2B)
- DGKQ (diacylglycerol kinase theta)
- THEMIS (thymocyte selection associated)
- BRF1 (BRF1 general transcription factor IIIB subunit)
- CAMSAP3 (calmodulin regulated spectrin associated protein family member 3)
- SPEG (striated muscle enriched protein kinase)
- MCC (MCC regulator of Wnt signaling pathway)
- TLK2 (tousled like kinase 2)
- IRS2 (insulin receptor substrate 2)
- CRY2 (cryptochrome circadian regulator 2)
- DNAJC1 (DnaJ heat shock protein family (Hsp40) member C1)
- CHAMP1 (chromosome alignment maintaining phosphoprotein 1)
- GPR162 (G protein-coupled receptor 162)
- PAK4 (p21 (RAC1) activated kinase 4)
- NHSL1 (NHS like 1)
- IWS1 (interacts with SUPT6H, CTD assembly factor 1)
- PRR14 (proline rich 14)
- CDK5R2 (cyclin dependent kinase 5 regulatory subunit 2)
- ZNF687 (zinc finger protein 687)
- ANKRD13D (ankyrin repeat domain 13D)
- LSM11 (LSM11, U7 small nuclear RNA associated)
- KAT6B (lysine acetyltransferase 6B)
- ANO2 (anoctamin 2)
- ZSWIM8 (zinc finger SWIM-type containing 8)
- APC2 (APC regulator of Wnt signaling pathway 2)
- PTPRU (protein tyrosine phosphatase receptor type U)
- JAG2 (jagged canonical Notch ligand 2)
- ARHGEF1 (Rho guanine nucleotide exchange factor 1)
- ARID3A (AT-rich interaction domain 3A)
- BBC3 (BCL2 binding component 3)
- MECP2 (methyl-CpG binding protein 2)
- PRKAG2 (protein kinase AMP-activated non-catalytic subunit gamma 2)
- E2F4 (E2F transcription factor 4)
- RAB44 (RAB44, member RAS oncogene family)
- SYNJ2 (synaptojanin 2)
- NKX2-4 (NK2 homeobox 4)
- CCDC137 (coiled-coil domain containing 137)
- COL14A1 (collagen type XIV alpha 1 chain)
- RUSC2 (RUN and SH3 domain containing 2)
- ANKRD54 (ankyrin repeat domain 54)
- FOXM1 (forkhead box M1)
- PLEKHN1 (pleckstrin homology domain containing N1)
- BCLAF3 (BCLAF1 and THRAP3 family member 3)
- PROSER3 (proline and serine rich 3)
- SLAIN2 (SLAIN family member 2)
- ATAD2 (ATPase family AAA domain containing 2)
- AHCTF1 (AT-hook containing transcription factor 1)
- UHRF1 (ubiquitin like with PHD and ring finger domains 1)
- WNK3 (WNK lysine deficient protein kinase 3)
- NCKAP5L (NCK associated protein 5 like)
- RPAIN (RPA interacting protein)
- SORBS3 (sorbin and SH3 domain containing 3)
- MAP1B (microtubule associated protein 1B)
- GAS2L1 (growth arrest specific 2 like 1)
- TBKBP1 (TBK1 binding protein 1)
- BCL9 (BCL9 transcription coactivator)
- ZNF414 (zinc finger protein 414)
- FBF1 (Fas binding factor 1)
- NCOA5 (nuclear receptor coactivator 5)
- HOXA4 (homeobox A4)
- HOXA3 (homeobox A3)
- ULK1 (unc-51 like autophagy activating kinase 1)
- ZFPL1 (zinc finger protein like 1)
- CRYBG3 (crystallin beta-gamma domain containing 3)
- KCNH2 (potassium voltage-gated channel subfamily H member 2)
- MYCN (MYCN proto-oncogene, bHLH transcription factor)
- TMPRSS13 (transmembrane serine protease 13)
- PPP1R3D (protein phosphatase 1 regulatory subunit 3D)
- SCNM1 (sodium channel modifier 1)
- KIF1C (kinesin family member 1C)
- CT83 (cancer/testis antigen 83)
- TET3 (tet methylcytosine dioxygenase 3)
- PIEZO1 (piezo type mechanosensitive ion channel component 1 (Er blood group))
- TAF4 (TATA-box binding protein associated factor 4)
- SIPA1L3 (signal induced proliferation associated 1 like 3)
- CCDC8 (coiled-coil domain containing 8 subunit of 3M complex)
- MAP3K11 (mitogen-activated protein kinase kinase kinase 11)
- MZT2B (mitotic spindle organizing protein 2B)
- ZC3H13 (zinc finger CCCH-type containing 13)
- RBMXL1 (RBMX like 1)
- SHOX2 (SHOX homeobox 2)
- APC (APC regulator of Wnt signaling pathway)
- GAB1 (GRB2 associated binding protein 1)
- ANKLE2 (ankyrin repeat and LEM domain containing 2)
- NUP160 (nucleoporin 160)
- FOXP1 (forkhead box P1)
- TPR (translocated promoter region, nuclear basket protein)
